# long QT syndrome 8

Organism: Xenopus tropicalis
Source: Alliance of Genome Resources disease annotations
Evidence codes: IEA electronic annotation

A long QT syndrome characterized by a prolonged QT interval and polymorphic ventricular tachycardia (torsades de pointes) that has material basis in heterozygous mutation in the CACNA1C gene on chromosome 12p13.33.

Associated genes (1):
- cacna1c (calcium channel, voltage-dependent, L type, alpha 1C subunit): implicated via orthology, IEA based on CACNA1C (Hsa)

Identifier: DOID:0110649
Synonyms: LQT8
Parent terms: is a autosomal dominant disease; is a long QT syndrome
